infectious mononucleosis
Caenorhabditis elegans, Alliance of Genome Resources disease annotations

A viral infectious disease that results in inflammation, located in pharynx, has material basis in Human herpesvirus 4 (Lymphocryptovirus humangamma4) and has symptom fever, has symptom fatigue, has symptom lymphadenopathy, and has symptom splenomegaly.

Identifier: DOID:8568
Synonyms: Filatov's disease; gammaherpesviral mononucleosis; Glandular Fever; monocytic angina; mononucleosis; Pfeiffer's disease
Parent terms: is a lymphoproliferative syndrome; is a Epstein-Barr virus infectious disease; is a leukocyte disease
Evidence codes: IEA electronic annotation

Associated genes (4):
- gst-10 (Glutathione S-transferase P 10;glutathione transferase): implicated via orthology, IEA based on GSTM1 (Hsa)
- gst-23 (Glutathione S-transferase): implicated via orthology, IEA based on GSTM1 (Hsa)
- sod-2 (Superoxide dismutase): implicated via orthology, IEA based on SOD2 (Hsa)
- sod-3 (Superoxide dismutase): implicated via orthology, IEA based on SOD2 (Hsa)
